Gene set: Wnt signaling pathway
Species: Danio rerio
Database: FishEnrichr library KEGG 2019
Set type: genes taking part in a curated pathway

Genes (182):
fzd9b, fzd3a, fbxw11b, ryk, tcf7, rspo3, rhoaa, prkcba, bambib, bambia, lrp5, wnt16, rspo2, gsk3aa, fzd2, ccnd2a, ctnnbip1, crebbpa, invs, dvl1a, dvl2, vangl1, dvl3a, tcf7l1a, cul1b,
sfrp1a, ppp3r1b, ruvbl1, sox17, rspo1, plcb2, gpc4, fzd6, zgc:86598, csnk2b, crebbpb, notum2, camk2a, ccnd1, camk2g1, rock2a, wnt3, fzd7a, prkacbb, prickle3, prkcab, mycb, jun, cul1a, cacybp,
ppp3ca, chd8, fzd7b, dvl3, vangl2, fzd4, plcb4, porcn, prkcaa, daam1b, ppp3cb, ppp3ccb, senp2, nlk2, prickle1a, skp1, wnt6b, serpinf1, camk2d1, sfrp2, csnk2a2a, lrp6, ppp3cca, rac1b, ror1,
rnf43, zgc:153713, notum1a, nlk1, wnt7ba, mapk9, rac3a, wif1, fzd10, porcnl, ppardb, rhoab, wnt10a, ctbp2a, prkacab, axin2, daam1a, lgr6, rac2, wnt4, gbp, tle3a, dkk2, wnt5b, lgr4,
rac1l, fzd9a, dand5, nfatc2a, rac1a, ppp3r1a, camk2g2, map3k7, fbxw11a, apc2, wnt1, tbl1xr1b, wnt2bb, prickle2b, wnt3a, csnk1a1, znrf3, ep300b, cxxc4, wnt6a, wnt8a, wnt2ba, nfatc3a, wnt5a, plcb3,
nkd1, mapk10, wnt11, ctnnb1, smad10a, csnk2a4, rhocb, fzd3b, dvl1b, daam2, prkacaa, ror2, rhoac, lef1, nfatc3b, wnt9b, wnt9a, psen1, axin1, prkcbb, fzd1, rac3b, wnt7bb, mapk8b, mapk8a,
csnk1e, sfrp5, prkcg, csnk2a2b, smad4a, dkk1b, camk2b, nkd2b, rbx1, fzd5, ccn4a, fzd8b, prkacba, csnk2a1, wnt10b, tcf7l2, gsk3ba, nfatc1, fzd8a, camk2d2, sost, tbl1x, siah1, wnt8b, apc,
fosl1a, tp53, ctbp1, wnt7aa, nfatc4, ep300a, camk2b1
